# LHX5 (LIM homeobox 5)

Organism: Homo sapiens
Source: ChEA3 tissue library, other lower GI
Content: genes co-expressed with the factor in samples of this tissue

Co-expressed genes (300):
CTB-1I21.2 RP11-308N19.5 ARL6IP1P1 RP11-697N18.2 BANF1P4 KRT18P23 IFNA11P RP6-127F18.2 AP000563.2 AC005300.5 RP11-56H16.1 RPS23P1 TWF1P1 RP3-425P12.4 PRR25 AC002553.4 RP11-697E2.12 RP11-112J1.3 ADGRF5P2 RPS3AP35 NPM1P46 IGHV7-81 KLHL2P1 RP4-800M22.1 GGTLC4P
RP11-5A11.1 RP11-493L12.6 VDAC1P4 RP11-536P16.2 KRT18P29 VN2R17P AC104651.2 GP9 H2AZP1 GOLGA2P9 RPL23AP21 AC098826.4 RAET1L RP5-967N21.7 SRP72P1 RP11-433O3.1 OR1Q1 RP11-3J10.7 RP1-313L4.4 RP11-467I20.3 TERF1P4 RP11-112N23.1 RP11-545M17.2 RP11-626A5.2 RP11-23J18.1
RP4-799G3.2 KRT16 CPLX4 TPRKBP2 SUMO2P15 GAPDHP25 RPL7AP6 PRELID1P4 PCDHB17P MIA-RAB4B PGAM1P6 AL121578.7 MTND2P26 ATG9B PRB1 MTATP6P3 TBCAP3 AP000662.9 RPL5P20 ENPP7P6 RSL24D1P1 RP11-24M17.3 CYP4F33P HMGA1P1 RP5-1050K3.3
CTB-159G17.4 MTND4P11 AC090286.2 H3P16 ZSCAN5DP B3GNTL1P1 HGFAC TMEM163 GPAA1P2 AC004019.10 RP11-51F16.9 PNLIPP1 RPS24P16 KRT18P68 PAQR6 KRT18P37 SPATA3 CTD-2267D19.4 TMEM63C NLRP7 CTD-3199J23.6 KRT24 RP11-506B6.7 TEX46 AC004951.5
CTD-2262B20.1 C4BPA ZDHHC19 UPB1 RPL32P33 INHBB RPS12P2 RP11-1074O12.1 RASL10A S1PR4 TBC1D3C OTUD6A NSRP1P1 TSPAN15 BBS5 RP4-814D15.2 LRP5L PPP1R2B IDO2 MUC20 EZH2P1 SCX RPS26P47 SOX4 IRX5
BCRP3 RPL35P2 ALOX12P2 AC007790.4 CTA-85E5.7 GPAA1P1 HNRNPA1P49 ZNF578 SSX5 GSDMC SCRG1 ASB18 CC2D1B CTAGE4 CD28 CENATAC RIPPLY3 FOXP1 CABLES1 HRK RP11-206P5.2 PAX8 TNS4 XAGE5 GAPDHP41
KCNH7 SLC60A2P1 GAPDHP15 CLCF1 TFR2 RP11-157F20.1 TCN1 CICP27 PIGHP1 NXPE3 ZNF587P1 HMGN1P14 POLN RP11-950K24.2 VRTN CACNA1A ANP32AP1 RPL17P45 CYP2G1P OBSCN-AS1 PLA2G4C BP-2171C21.6 MYL10 RP11-744O11.2 EEF1DP6
ZRSR2P1 NPIPA2 NPIPB3 A2ML1 FAM133CP CABP4 HNRNPA1P40 RP11-58A11.2 ZNF616 RASD1 PROB1 CYCSP10 AC019109.1 PACS2 PRSS40A VCX3B CNKSR1 LBHD1 C2CD4B KRT7 CTD-2369P2.10 ABC12-47964100C23.1 CYP51A1P3 MTND5P14 PCGF7P
ZNF567 LRCH3 KRT8P20 FO538757.1 TARM1 SLC4A5 E2F3P2 RPL9P29 BACE2 ZNF157 PROSER2 RP11-20I23.3 WHAMM C2orf80 PROSER3 FTLP14 TNK1 F2RL3 OR7E36P GGT3P RPL17P26 P2RY11 CXCL14 FAHD2P1 RP11-532L16.1
TMEM156 B3GNT4 RP11-1223D19.1 CYP1A2 EXTL1 SLC30A3 LIMS4 MSANTD1 CACNG8 GGTLC3 RP11-779O18.2 MTCO1P18 SH3TC2 ARGFX FEZF1 FABP3 PCDHA9 KIR3DX1 RPL34P23 NALCN BNIP3P28 KLHDC7A CTSV CTRC SLPI
SERINC2 FAM9C DIRAS2 CELSR2 WASH7P COG1 RHAG GPR4 RP11-551L14.4 MAP7 SNX29 IZUMO2 PERM1 ADGRF1 GCM1 RFTN1P1 RP11-390M11.1 RILPL1 RP1-47A17.1 IRGQ PRRG3 AC009237.11 PAF1 TMEM217 ABCB4
HSPA4L PGBD4 MTND4P13 SLC24A4 AC010733.5 RP11-578F21.2 BCL9P1 RP11-231C14.4 RIMBP2 JMJD7-PLA2G4B NUCKS1P1 PHYHIPL ATAD3B CLN8 ABCC3 ZC3H12D CHRNA1 KRT18P16 HFE EPS8L1 NUPR1 GFRAL CAPN8 PSG9 RP11-209M4.1
